Organism: Homo sapiens
Source: Harmonizome dataset CTD Gene-Chemical Interactions
Set type: chemical
Association: gene-chemical associations by manual literature curation
Measurement: association by literature curation

Genes (26):
- ABCC1 (ATP binding cassette subfamily C member 1 (ABCC1 blood group))
- ABCC2 (ATP binding cassette subfamily C member 2)
- ABCC3 (ATP binding cassette subfamily C member 3)
- ABCC4 (ATP binding cassette subfamily C member 4 (PEL blood group))
- ABCC5 (ATP binding cassette subfamily C member 5)
- ABCG2 (ATP binding cassette subfamily G member 2 (JR blood group))
- AHR (aryl hydrocarbon receptor)
- AKR7A3 (aldo-keto reductase family 7 member A3)
- CEBPB (CCAAT enhancer binding protein beta)
- CYP1A1 (cytochrome P450 family 1 subfamily A member 1)
- CYP1A2 (cytochrome P450 family 1 subfamily A member 2)
- CYP1B1 (cytochrome P450 family 1 subfamily B member 1)
- CYP2B6 (cytochrome P450 family 2 subfamily B member 6)
- CYP2E1 (cytochrome P450 family 2 subfamily E member 1)
- CYP3A4 (cytochrome P450 family 3 subfamily A member 4)
- GSTA1 (glutathione S-transferase alpha 1)
- GSTA2 (glutathione S-transferase alpha 2)
- GSTA4 (glutathione S-transferase alpha 4)
- GSTA5 (glutathione S-transferase alpha 5)
- GSTP1 (glutathione S-transferase pi 1)
- GSTT1 (glutathione S-transferase theta 1)
- IVL (involucrin)
- MGMT (O-6-methylguanine-DNA methyltransferase)
- NFE2L2 (NFE2 like bZIP transcription factor 2)
- NQO1 (NAD(P)H quinone dehydrogenase 1)
- NR1I3 (nuclear receptor subfamily 1 group I member 3)

Gene set: oltipraz
A 1,2-dithiole that is 3H-1,2-dithiole-3-thione substituted at positions 4 and 5 by methyl and pyrazin-2-yl groups respectively. (Chemical Entities of Biological Interest Ontology, CHEBI_77319)
Link: http://ctdbase.org/detail.go?type=chem&acc=C026209
